Gene list: spanning
Species: Homo sapiens
Database: Harmonizome dataset GeneRIF Biological Term Annotations
Set type: biological term
Association: gene-biological term associations from literature-supported statements describing functions of genes
Measurement: association by literature curation

Genes (141):
- ABCA1 (ATP binding cassette subfamily A member 1)
- ABCA4 (ATP binding cassette subfamily A member 4)
- ADAM17 (ADAM metallopeptidase domain 17)
- ADAMTS5 (ADAM metallopeptidase with thrombospondin type 1 motif 5)
- ADGRL3 (adhesion G protein-coupled receptor L3)
- ADH4 (alcohol dehydrogenase 4 (class II), pi polypeptide)
- AGT (angiotensinogen)
- AKT1 (AKT serine/threonine kinase 1)
- ALOX5 (arachidonate 5-lipoxygenase)
- ALOX5AP (arachidonate 5-lipoxygenase activating protein)
- AMACR (alpha-methylacyl-CoA racemase)
- APOA1 (apolipoprotein A1)
- APOE (apolipoprotein E)
- ARVCF (ARVCF delta catenin family member)
- ATF6 (activating transcription factor 6)
- AURKB (aurora kinase B)
- AURKC (aurora kinase C)
- BTNL2 (butyrophilin like 2)
- C3 (complement C3)
- CACNA1A (calcium voltage-gated channel subunit alpha1 A)
- CALR (calreticulin)
- CANX (calnexin)
- CD14 (CD14 molecule)
- CDKN2A (cyclin dependent kinase inhibitor 2A)
- CDKN2B (cyclin dependent kinase inhibitor 2B)
- CFTR (CF transmembrane conductance regulator)
- CHRNA7 (cholinergic receptor nicotinic alpha 7 subunit)
- CHRNE (cholinergic receptor nicotinic epsilon subunit)
- COMT (catechol-O-methyltransferase)
- CPS1 (carbamoyl-phosphate synthase 1)
- CTSC (cathepsin C)
- CUL1 (cullin 1)
- CYP19A1 (cytochrome P450 family 19 subfamily A member 1)
- CYP24A1 (cytochrome P450 family 24 subfamily A member 1)
- DAB1 (DAB adaptor protein 1)
- DMD (dystrophin)
- DRD1 (dopamine receptor D1)
- DRD2 (dopamine receptor D2)
- DRD3 (dopamine receptor D3)
- DRD4 (dopamine receptor D4)
- DRD5 (dopamine receptor D5)
- DSG4 (desmoglein 4)
- DTNBP1 (dystrobrevin binding protein 1)
- DUSP19 (dual specificity phosphatase 19)
- EYS (EGF-like photoreceptor maintenance factor)
- FAIM2 (Fas apoptotic inhibitory molecule 2)
- FGF2 (fibroblast growth factor 2)
- FHIT (fragile histidine triad diadenosine triphosphatase)
- FLT4 (fms related receptor tyrosine kinase 4)
- FUBP1 (far upstream element binding protein 1)
- GABRG1 (gamma-aminobutyric acid type A receptor subunit gamma1)
- GCH1 (GTP cyclohydrolase 1)
- GHITM (growth hormone inducible transmembrane protein)
- GIPC3 (GIPC PDZ domain containing family member 3)
- GJA5 (gap junction protein alpha 5)
- GNE (glucosamine (UDP-N-acetyl)-2-epimerase/N-acetylmannosamine kinase)
- GRINA (glutamate ionotropic receptor NMDA type subunit associated protein 1)
- HBB (hemoglobin subunit beta)
- HEPH (hephaestin)
- HK1 (hexokinase 1)
- HLA-DQB1 (major histocompatibility complex, class II, DQ beta 1)
- HNF4A (hepatocyte nuclear factor 4 alpha)
- HPS6 (HPS6 biogenesis of lysosomal organelles complex 2 subunit 3)
- HSPA8 (heat shock protein family A (Hsp70) member 8)
- IGF1 (insulin like growth factor 1)
- IL10 (interleukin 10)
- IL12RB1 (interleukin 12 receptor subunit beta 1)
- IL13RA1 (interleukin 13 receptor subunit alpha 1)
- IL1B (interleukin 1 beta)
- IL5 (interleukin 5)
- IL6 (interleukin 6)
- JAK3 (Janus kinase 3)
- KCNK3 (potassium two pore domain channel subfamily K member 3)
- KCTD18 (potassium channel tetramerization domain containing 18)
- KIDINS220 (kinase D interacting substrate 220)
- KPNB1 (karyopherin subunit beta 1)
- KRAS (KRas proto-oncogene, GTPase)
- LIPC (lipase C, hepatic type)
- LMNB1 (lamin B1)
- LPA (lipoprotein(a))
- LTA4H (leukotriene A4 hydrolase)
- LTB4R (leukotriene B4 receptor)
- MET (MET proto-oncogene, receptor tyrosine kinase)
- MMP2 (matrix metallopeptidase 2)
- MMP9 (matrix metallopeptidase 9)
- MPO (myeloperoxidase)
- MYP3 (myopia 3 (high grade, autosomal dominant))
- NBN (nibrin)
- NKX2-5 (NK2 homeobox 5)
- NOD1 (nucleotide binding oligomerization domain containing 1)
- OGT (O-linked N-acetylglucosamine (GlcNAc) transferase)
- OPRL1 (opioid related nociceptin receptor 1)
- PARK7 (Parkinsonism associated deglycase)
- PCDH15 (protocadherin related 15)
- PLAT (plasminogen activator, tissue type)
- PLCB1 (phospholipase C beta 1)
- PMP22 (peripheral myelin protein 22)
- PON2 (paraoxonase 2)
- PON3 (paraoxonase 3)
- PPP3CB (protein phosphatase 3 catalytic subunit beta)
- PRLR (prolactin receptor)
- PSEN1 (presenilin 1)
- PTPN22 (protein tyrosine phosphatase non-receptor type 22)
- PTX3 (pentraxin 3)
- RAP1A (RAP1A, member of RAS oncogene family)
- RB1 (RB transcriptional corepressor 1)
- RBX1 (ring-box 1)
- RET (ret proto-oncogene)
- RGS4 (regulator of G protein signaling 4)
- RLS4 (Restless legs syndrome 4)
- SALL1 (spalt like transcription factor 1)
- SALL4 (spalt like transcription factor 4)
- SCN5A (sodium voltage-gated channel alpha subunit 5)
- SERPINC1 (serpin family C member 1)
- SLAMF6 (SLAM family member 6)
- SLC28A3 (solute carrier family 28 member 3)
- SLC2A3 (solute carrier family 2 member 3)
- SLC2A4 (solute carrier family 2 member 4)
- SLC3A1 (solute carrier family 3 member 1)
- SMC1A (structural maintenance of chromosomes 1A)
- SMG6 (SMG6 nonsense mediated mRNA decay factor)
- SNCA (synuclein alpha)
- SP1 (Sp1 transcription factor)
- SP3 (Sp3 transcription factor)
- SPATS2L (spermatogenesis associated serine rich 2 like)
- TCL1A (TCL1 family AKT coactivator A)
- THBS1 (thrombospondin 1)
- TLR1 (toll like receptor 1)
- TLR10 (toll like receptor 10)
- TLR2 (toll like receptor 2)
- TMBIM1 (transmembrane BAX inhibitor motif containing 1)
- TMBIM4 (transmembrane BAX inhibitor motif containing 4)
- TMBIM6 (transmembrane BAX inhibitor motif containing 6)
- TNF (tumor necrosis factor)
- TNFRSF1B (TNF receptor superfamily member 1B)
- TNKS (tankyrase)
- TNNI3 (troponin I3, cardiac type)
- TOMM70 (translocase of outer mitochondrial membrane 70)
- TP53 (tumor protein p53)
- VWF (von Willebrand factor)
- WFS1 (wolframin ER transmembrane glycoprotein)
